# T cell, Ovary, Epithelial ovarian cancer

Organism: Mus musculus
Source: CellMarker 2.0
Tissue: Ovary
Condition: Epithelial ovarian cancer

Marker genes (1):
- Cd3e (CD3 antigen, epsilon polypeptide): experiment (PMID 31049165)

Cell Ontology: CL:0000084
Papers: Interrelations of Sphingolipid and Lysophosphatidate Signaling with Immune System in Ovarian Cancer. Computational and structural biotechnology journal 2019 (PMID 31049165)
